PMC7426400-Data Sheet 1.docx-21-ATF2 ATF2
Homo sapiens, Enrichr library Rummagene transcription factors

Study: PMC7426400
Set type: gene sets mined from supplementary tables of open-access papers
Resource: https://rummagene.com/

Genes (10):
- CREB1 (cAMP responsive element binding protein 1)
- ELF1 (E74 like ETS transcription factor 1)
- FOSL1 (FOS like 1, AP-1 transcription factor subunit)
- HCFC1 (host cell factor C1)
- JUND (JunD proto-oncogene, AP-1 transcription factor subunit)
- NRF1 (nuclear respiratory factor 1)
- SIN3A (SIN3 transcription regulator family member A)
- SREBF2 (sterol regulatory element binding transcription factor 2)
- TAL1 (TAL bHLH transcription factor 1, erythroid differentiation factor)
- YY1 (YY1 transcription factor)
